tRNA-specific ribonuclease activity
Gallus gallus, Gene Ontology annotations

Catalysis of the hydrolysis of phosphodiester bonds in tRNA molecules.

Identifier: GO:0004549
Synonyms: tRNA-specific RNase activity
Parent terms: is a RNA nuclease activity; is a catalytic activity, acting on a tRNA
Child terms with annotated genes: tRNA-intron lyase activity (1); ribonuclease P activity (6); 3'-tRNA processing endoribonuclease activity (1)
Aspect: molecular function
Evidence codes: ISS sequence or structural similarity

Genes annotated directly (1):
- RNASE6 (ribonuclease A family member k6): enables, ISS

Further genes annotated to more specific terms (8):
TSEN2 POP4 ELAC2 POP1 RNaseP_nuc RPP25 PRORP RPP38
